Disease: immunodeficiency 32A
Species: Homo sapiens
Database: Rat Genome Database disease ontology annotations
Description: A dendritic cell deficiency characterized by marked loss of CD11C-positive/CD1C dendritic cells and increased susceptibility to mycobacterial infections that has material basis in heterozygous mutation in the IRF8 gene on chromosome 16q24.1.
Identifier: DOID:0111986
Synonyms: CD11C-POSITIVE/CD1C-POSITIVE DENDRITIC CELL DEFICIENCY, AUTOSOMAL DOMINANT; IMD32A; IMMUNODEFICIENCY 32A, MYCOBACTERIOSIS, AUTOSOMAL DOMINANT; IRF8 deficiency, autosomal dominant; Mendelian susceptibility to mycobacterial diseases due to partial interferon regulatory factor 8 deficiency; Mendelian susceptibility to mycobacterial diseases due to partial IRF8 deficiency
Parent terms: is a autosomal dominant disease; is a dendritic cell deficiency
Evidence codes: IAGP association of genotype and phenotype

Genes annotated directly (1):
- IRF8 (interferon regulatory factor 8): IAGP from ClinVar; IAGP from OMIM; IAGP from ClinVar PMID:17576681; 2 more
